Transcription factor: BAP18
Species: Homo sapiens
Database: TFLink, small- and large-scale evidence

Targets (21):
ERVW-1, BAP18, EIF1AD, ZDHHC6, FERRY3, RAD51AP1, ALG1, TMEM52B, RPTOR, SLC16A13, SLC16A11, BCL6B, NKAP, GATAD1, RBBP5, RNASEK-C17orf49, ALOX12, ZNF408, VTI1A, ARHGAP1, RNASEK
